# Human papillomavirus type 16 protein E6* (gene: E6)

Organism: Homo sapiens
Source: Enrichr library Virus-Host PPI P-HIPSTer 2020
Set type: human proteins that interact, or are predicted to interact, with a virus or viral protein
Resource: http://phipster.org/

Genes (24):
ARHGEF4, BRCA1, EP300, EZR, GOPC, GRB2, MAGI1, MSN, PIK3R2, RAD23B, SRC, STAT1, STAT3, SUMO1, SUMO2, TP53, TRIM28, UBC, UBD, UBE2D1, UBE2D2, UBE2D3, UBE3A, UBQLN3
